Gene list: ZNF157 human tf ARCHS4 coexpression
Species: Homo sapiens
Database: Enrichr library ARCHS4 TFs Coexp
Set type: genes whose expression correlates most with the named gene across public RNA-seq samples
Resource: http://amp.pharm.mssm.edu/archs4

Genes (299):
AC005154.7, AC010287.1, AC012454.4, AC016712.1, AC073065.3, AC074019.2, AC092933.4, AC110926.4, ACBD7, ADAMTS4, ADGRD2, AGMAT, AKAP5, AL354828.2, AP003068.18, AP006285.1, AP006285.2, AP1M1, AP1S3, AP4S1, APOOL, ASB18, ATP1A4, BCAS4, BCL2L15,
BDH1, BNIP3P28, BTBD7P1, C12orf43, C2CD3, C2orf81, C2orf92, C4orf36, C5AR2, C9orf85, CA5A, CARD14, CCNB3P1, CDKL5, CEACAM22P, CFAP74, CFAP97D1, CHMP2A, CHST12, CHST6, CLN3, CMB9-22P13.1, CNKSR3, CNR2, CRPPA,
CRYBB2P1, CTB-134H23.3, CTC-479C5.12, CTD-2026D20.3, CTD-2521M24.4, CTD-2542C24.2, CTD-2554C21.2, CTD-3214H19.4, CYP1A2, CYSLTR1, DAPK2, DCDC1, DCUN1D2, DISP2, DLEU1, EFCAB11, EFCAB12, F2RL3, FAAP24, FAM153CP, FAM177A1, FAM221A, FBXL18, FBXL20, FBXO48,
FRMPD1, FTLP10, FUT1, FUT2, GAB4, GABPB2, GEMIN6, GP5, GPR137C, GPR82, GSTT4, GTF2IP11, GTF2IRD2, HAX1, HCAR1, HERC2P5, HERC2P8, HFE, HMGB1P39, HSCB, HSP90AB7P, HYKK, IDO2, IHO1, INPP5B,
INSC, IZUMO2, KAT7, KB-1980E6.2, KCNG4, KCNK6, KIF6, KIN, KIR3DX1, KLF2P4, KPNA5, KRABD4, KRT42P, KRTAP9-6, LGSN, LINC02210, LINC03042, LRFN3, LRRC36, LRRC37A7P, LYPD5, LYRM4, MAPKAPK5, MCF2L2, METTL21A,
MGAT4C, MGC2752, MISO1, MORN3, MPLKIP, MPV17L, MRPS17P1, MSH5, MTCO1P25, MTND2P12, MTND4P30, MYCBPAP, NEK5, NEK8, NFS1, NMNAT1, NPFFR1, NUDCD2, NUGGC, OLA1P3, OLAH, OPA3, OPHN1, OR13I1P, OR7D2,
OR7E94P, ORC4, ORC6, OTUD6A, P2RX5-TAX1BP3, PCDHA9, PCDHB1, PCDHGA6, PCSK7, PDCD6IPP2, PDE11A, PDE4C, PEX26, PGBD4, PKD1L2, PKD2L2, PLA2G2C, PRKAB1, PRR19, PSPN, PTGDR, PTGES3L, PTRH1, PTX4, RAET1E,
RASGRP3, RBM43, RILPL1, RND1, RNF222, RP1-34L19.1, RP11-10G12.2, RP11-1348G14.1, RP11-153I24.5, RP11-15G8.1, RP11-270M14.1, RP11-286N22.8, RP11-2I17.1, RP11-307A17.2, RP11-339B9.1, RP11-365F18.1, RP11-429P3.2, RP11-44D5.1, RP11-484L7.2, RP11-551L14.4, RP11-566K19.12, RP11-570L14.1, RP11-58E21.1, RP11-597G23.1, RP11-788M5.3,
RP11-809N15.3, RP5-1000K24.2, RPL21P122, RPL32P3, RPS6KA5, RPS6P20, SAG, SCIMP, SCLY, SENP7, SERF1A, SH2D3A, SHOX, SLC13A4, SLC25A32, SLC28A2, SLC35E3, SLC36A2, SLC52A1, SLC9A4, SMARCE1P2, SPACA6, SPC25, SPDYE14, SPINK9,
SPIRE2, SSTR2, STOML1, TAF8, TBC1D8B, TCEANC2, TFAP4, TLCD2, TLL2, TMEM105, TMEM134, TMEM145, TMEM192, TMEM213, TMEM266, TMPRSS11BNL, TOR1A, TPTE2P2, TRIM72, TRIM73, TSLIG3C, TSSC2, TVP23C, UBE2V2, UQCRHL,
USHBP1, WDPCP, WDR73, XKR9, YWHAQP5, ZBTB3, ZBTB8A, ZBTB8B, ZDHHC24, ZFP14, ZKSCAN3, ZNF257, ZNF26, ZNF268, ZNF273, ZNF283, ZNF347, ZNF382, ZNF383, ZNF396, ZNF397, ZNF419, ZNF445, ZNF493, ZNF506,
ZNF527, ZNF554, ZNF556, ZNF568, ZNF605, ZNF620, ZNF665, ZNF674, ZNF70, ZNF713, ZNF716, ZNF726, ZNF766, ZNF788P, ZNF793, ZNF8, ZNF829, ZNF844, ZNF891, ZNF90P3, ZNF969P, ZNF99, ZSWIM7, ZXDC
